# COMPOUND 82 [PMID: 21332118]

Organism: Homo sapiens
Source: DGIdb

Targets (7):
- MTOR (mechanistic target of rapamycin kinase): inhibitor; GuideToPharmacology
- PIK3C3 (phosphatidylinositol 3-kinase catalytic subunit type 3): inhibitor; GuideToPharmacology
- PIK3CA (phosphatidylinositol-4,5-bisphosphate 3-kinase catalytic subunit alpha): inhibitor; GuideToPharmacology
- PIK3CB (phosphatidylinositol-4,5-bisphosphate 3-kinase catalytic subunit beta): inhibitor; GuideToPharmacology
- PIK3CD (phosphatidylinositol-4,5-bisphosphate 3-kinase catalytic subunit delta): inhibitor; GuideToPharmacology
- PIK3CG (phosphatidylinositol-4,5-bisphosphate 3-kinase catalytic subunit gamma): inhibitor; GuideToPharmacology
- PRKDC (protein kinase, DNA-activated, catalytic subunit): inhibitor; GuideToPharmacology
